# D-glucosamine catabolic process

Organism: Candida albicans SC5314
Source: Gene Ontology annotations
Aspect: biological process
Evidence codes: IBA biological aspect of ancestor; IGI genetic interaction; IMP mutant phenotype

The chemical reactions and pathways resulting in the breakdown of glucosamine (2-amino-2-deoxyglucopyranose), an aminodeoxysugar that occurs in combined form in chitin.

Genes annotated directly (3):
- DAC1 (Dac1p): acts upstream of or within, IGI with CGD:CAL0005372, CGD:CAL0005368, CGD:CAL0005371 PMID:11705974
- HXK1 (hexokinase 1): acts upstream of or within, IGI with CGD:CAL0005372, CGD:CAL0005368, CGD:CAL0005371 PMID:11705974; IMP PMID:11705974
- NAG1 (Nag1p): acts upstream of or within, IGI with CGD:CAL0005371, CGD:CAL0005368, CGD:CAL0005372 PMID:11705974 | involved in, IBA

Identifier: GO:0006043
Synonyms: chitosamine catabolic process; chitosamine catabolism; glucosamine breakdown; glucosamine catabolic process; glucosamine catabolism; glucosamine degradation
Parent terms: is a D-glucosamine metabolic process; is a glucosamine-containing compound catabolic process
